Hypersomnia with Periodic Respiration
Homo sapiens, Enrichr library DisGeNET

Set type: genes associated with a disease
Resource: https://www.disgenet.org

Genes (10):
ABCB1 IL1B EDNRA ACE IL10 GHSR EDN1 BCHE GHRL ADORA1
